Set: mitochondrial electron transport, cytochrome c to oxygen (GO:0006123)
Species: Drosophila melanogaster
Database: FlyEnrichr library GO Biological Process 2018
Set type: genes annotated to a Gene Ontology biological process

Genes (14):
COX5B, COX5BL, cype, COX5A, levy, Cyt-c-p, COX4, COX6AL, COX7AL, COX4L, Cyt-c-d, COX7A, COX7CL, COX7C
